# alpha-tubulin acetylation

Organism: Homo sapiens
Source: Gene Ontology annotations
Aspect: biological process
Evidence codes: IDA direct assay

The addition of an acetyl group to the lysine 40 residue of alpha-tubulin.

Genes annotated directly (1):
- ATAT1 (alpha tubulin acetyltransferase 1): acts upstream of or within, IDA PMID:23071314 | involved in, IDA PMID:24906155

Identifier: GO:0071929
Parent terms: is a internal peptidyl-lysine acetylation
